ZNF91 (zinc finger protein 91)
Homo sapiens, ChEA3 tissue library, cervix

Content: genes co-expressed with the factor in samples of this tissue

Co-expressed genes (300):
ZNF595 SLC8A1 ANXA4 ZNF43 CYLD PLD5 ZNF141 PLEKHO1 LARP7 SNAPC1 LGALS8 SENP7 ROCK1 LAP3 ZNF736 SMIM26 HDAC9 NSUN3 FABP5 ZNF345 MORC3 ZNF846 ZNF790 ICA1 TMEM167A
MOB1A IRAK3 ZNF470 MED4 ARAP2 PLBD1 BAZ2B DDX25 C3orf38 ZNF708 SEPTIN7 CDC40 APOBEC3G ZNF267 LYPLAL1 STK17B ZNF766 ZNF969P GEMIN6 ARL13B CSTA SUMO2 ZNF583 ZNF551 TLR2
RPL21 CR1 CLDND1 ZNF28 MRPS33 RHBDL2 MRPS31 TLE4 ZNF329 ZNF271P FAR2 MPEG1 ZNF528 C21orf91 DPH3 AK9 VPS4B AKT3 SNX20 DISC1 COX16 TMF1 RAB8B ZNF22 ADRA1A
CXCL14 DNAJB14 ZNF273 CEP85L SNRPB2 RSU1 ZFP30 ZNF468 ENTPD1 ITSN2 PRPF18 APOBEC3F ZCCHC17 ZNF626 SYNE4 SCIMP ZNF737 RAB21 ZNF701 KCNJ15 PRDM2 CDC42EP3 STX12 CCDC186 ELF1
SAMD5 PARM1 ZEB2 PNRC2 SUSD6 ABRACL TMEM50B ZNF438 RAP2C DNAJC3 POLK QTMAN NRXN3 LAT UFM1 MRPS18C FCHO2 ZNF813 ARID4B CHMP4A TRAC LIMS1 CTSH FCGR1A SDCCAG8
INIP GASK1B GALNT4 SNAP23 RAB18 MEF2C ARHGAP18 HDX GNG2 MACC1 SLC38A6 DSE EVI5 FAM161B ZNF761 TMEM35B YPEL5 ELMO1 HOATZ RCAN3 ZNF93 ANKRD12 TMSB4XP4 CEP15 FAM204A
AASDHPPT NEDD4L RNF14 ZNF90 RASSF2 STAM2 SERPINA1 SIRPA ZNF816 CORO1A CAPZA2 FNIP2 ZNF585A ZNF662 JAK2 ARHGAP25 HSD17B11 PPIL4 ZNF44 ZNF681 BMPR1B SLIRP SPOPL ZNF566 ZNF277
SREK1IP1 SEC62 RBIS SLC9A9 GABARAP LRRC69 ZNF684 MT1X LAMTOR3 PPP2R3C STX7 AFF3 ESF1 ADAM28 SYK GPR65 RIT1 RP11-1046B16.1 RPS4XP16 NMNAT1 TBC1D23 PRKAG2 TPRKB MYLK4 FCGRT
Z97634.3 GIMAP1 ATP5F1E TMEM191C OBI1 SCN7A NBN DHX29 LACTB NCKAP1L CD163 AC073055.2 AL353898.1 GRM3 CPQ OGFRL1 PAIP2 FGGY GPBP1 COMMD10 SYNJ2BP-COX16 SMIM14 SP140 CADM1 LILRA6
PELI1 CHFR IPO5P1 CWC22 BACH2 RAMAC NPC2 ZNF600 UBE2W FRMD4A RP11-52B19.10 RP11-48B14.1 NBDY RPL24P4 KGD4 ZNF254 AC005154.7 PNPLA8 TPH1 RPS18P9 LILRA2 MYO9A CDH6 PARP11 RASGEF1B
RP11-745O10.4 CD84 RPL24P2 HMGN2P46 TAF12 TMEM258 RP11-497H16.7 ARFGAP3 GLIPR2 GM2A IFNAR2 ZNF845 CWC15 ITIH5 CNOT6L ARHGEF6 SIRPB2 C10orf143 GRIN2B FRRS1L NHSL2 IFNAR1 PKD2L2 ANKRD19P TMEM128
CHURC1 ARID4A DUSP19 ZNF415 P2RX7 CNN1 PGCKA1 DLEC1 KRAS ITGB2 UBXN2A GTF2B ZNF486 TMOD3 THAP9 DUSP6 FRMD4B APBB1IP RPL36A-HNRNPH2 TUT7 CD48 STK4 PPM1K NIPSNAP3A CAPN5
